# CENPA (centromere protein A)

Organism: Homo sapiens
Source: ChEA3 tissue library, lung
Content: genes co-expressed with the factor in samples of this tissue

Co-expressed genes (300):
BIRC5, RP11-443I9.1, HNRNPA1P63, ZBED8, GINS2, HPRT1, PSMA6P2, TRMT112P6, AC016700.4, MTHFD1L, STAG3L2, OR6R2P, RPS4XP1, ANP32BP1, AL360294.1, CTD-2186M15.1, SLC30A6, PEX1, ZNF619, RP4-725G10.3, DBI, SETP3, AC006978.6, SAMD11, EIF2B4,
NRP2, DSN1, RP11-745O10.4, ABCB9, PTGES2, TRPC3, AP4S1, POP5, MRPL20, UQCC1, MFF, TMEM69, TIMELESS, GSTZ1, LRATD1, PFDN2, SLC30A3, TAF2, PRPF19, TIMM10B, COX6B2, KTN1, SLC12A8, CCNI, SART3,
TREX2, MUTYH, RCC1, SETP22, RNF216P1, ZMAT2, MCM5, ARFRP1, UBA52, STK32C, CFHR1, TRIM54, ISY1, NFS1, ARMC1, FANCG, NUSAP1, NME6, RUMY1, RGS20, BRICD5, MLF2, CDC6, GNB1L, FBXO27,
NALF1, CCNA2, AFG2A, MGME1, NDUFA10, BUB1, HJURP, RP11-2I17.1, NCAPH, CDCA8, MRPL14, DSCC1, KMT5A, RAB26, RNASEH2C, RHNO1, KPNA2, FUZ, RRM2, THG1L, GPAT4, CDCA2, PUS7, CDC20, FANCI,
MELK, GFM1, RFC5, GABRQ, UBE2S, EEF2KMT, CDCA3, DLGAP5, ANAPC7, NCAPG2, SACK1D, CKS1B, RAD54L, TRMT6, METRN, KIF2C, TPX2, TSNAX, KIFC1, ERCC6L, UBE2T, ARHGAP11A, RAX2, DHX57, MECR,
TRIM69, PTGES3P1, TONSL, ALYREF, CHAF1A, CIP2A, RAD51AP1, SGO1, INCENP, KIF20B, PBK, TMEM177, PKMYT1, CDH15, TMEM97, RACGAP1, TROAP, ORC1, BCL2L15, DHFR, DEPDC1B, MCM10, PLK1, DDX46, IQGAP3,
CDC45, E2F2, TEDC2, SNF8, AURKB, DDX27, C1DP1, PSMD1, MCM4, CDC25C, USP1, EML5, ANKRD19P, BUB1B, NUF2, FSD1, CENPO, EME1, UBE2C, DEPDC1, EXO1, TRAIP, MAD2L1, ANLN, AUNIP,
NCAPD2, MRE11, PAICS, POLD3, SPC24, TICRR, DBF4, CDT1, DIAPH3, TUBG1, CHCHD3, GTSE1, WDHD1, CCT4, MCM7, UHRF1, ACOX3, EMC8, NOP2, HNRNPAB, CEP55, LCN12, SMC6, RAD54B, CTPS1,
SPAG5, FANCA, RAD51, SUCLG1, MSH2, DNMT1, COX5A, CCDC34, EZH2, POC1A, THOP1, MYBBP1A, CDCA5, DENR, KIF23, TEKT4P2, DNAJC9, HROB, GAPDH, SPDL1, MRPL51, LRPPRC, SFXN4, MXD3, HMMR,
ANKRD35, CCDC137, ITFG2, C1QBP, NPM1, GMPS, RP11-22B23.1, ZWINT, DHX37, PPAT, ERI3, CCNB2, CDK1, TK1, TOMM22, TTC4, CHTF18, TTK, ZNF470, UTP14A, PGAM5, NOC2L, CAD, PDSS1, PPAN,
OLA1, CKAP2L, RFC3, AURKA, PRIM1, TRAP1, MYBL2, NAT10, ELAC2, RAE1, NUP155, NUP43, TRIM66, NOL11, EIF5A, MCM3, MTHFD1, NCAPD3, CSE1L, BLM, CENPN, COX7C, WRAP53, NCAPG, POLQ,
ACD, MCIDAS, RAD18, AFMID, DDX31, KRI1, SMIM12, PGAM1, WDR4, RPL35, PKD1P6, RPS6KB2, ACTMAP, BCL2L12, DBF4B, GBX2, EFTUD2, C2orf69, RFK, PEX10, NOLC1, WDR5, KIF4A, KIF18A, UTP20
